Organism: Homo sapiens
Source: Enrichr library Enrichr Users Contributed Lists 2020
Set type: gene lists contributed by users
Resource: https://maayanlab.cloud/Enrichr

Up-regulated or higher (208):
AASDHPPT ACAA1 ADD1 ADNP AKAP8L ALDH16A1 ALDOB AMOT ANKFY1 ANXA7 AP1M2 AP3D1 APCS APEX1 APOL1 APOL2 ARFGAP2 ARHGEF7 ARIH1 ATAD3A ATAD3B ATAD3C ATP6V1E1 AVL9 BAG2
BCLAF1 BDH2 BTF3 CBS CD5L CDK11A CDK11B CDK2 CHP1 CHTOP CISD2 CLPX CNDP2 CNOT12 CNOT3 CNP COLGALT1 COX5B CSK CSTF1 CTNNBL1 DCTN1 DCXR DDOST DERA
DHX30 DLST DNM1L ECI2 EIF2A EIF2S2 EIF6 ERGIC2 EXOSC4 EXOSC9 F13A1 F13B F2 FDXR FKBP5 FTH1 FTL GATAD2A GBF1 GCLC GINS4 GNL2 GRSF1 GTF2F1 HACD3
HAT1 HPCAL1 HSDL1 HSPA4 HTATSF1 IGF2R IGHV3-13 IGHV3-20 IGHV3-21 IGHV3-23 IGHV3-30 IGHV3-30-3 IGHV3-30-5 IGHV3-33 IGHV3-43 IGHV3-53 IGHV3-64 IGHV3-64D IGHV3-66 IGHV3-74 IGHV3-9 IGHV3OR16-10 IGHV3OR16-8 IGHV6-1 INTS3
ITGA2 ITGAV ITIH1 ITIH2 ITPA IVD KLKB1 KRAS KRT2 LAMB1 LAMTOR5 LLPH LMAN1 LRPAP1 MINK1 MMS19 MRPS31 MTHFD1 MTHFD2 NCAPG NDRG1 NDUFA7 NDUFA9 NHLRC2 NIFK
NIP7 NIT1 NMT1 NNT NOB1 NOP16 NRAS NUP62 OPA1 OXA1L PCBD1 PFN2 PKN2 PMVK PON1 POP7 PPME1 PRIM2 PRPS2 PSMA3 PSMB1 PSMC3 PSME2 PTGR1 PTK2
PTK7 PUM1 RALA RANBP3 RAP1GDS1 RBM17 RBP4 RCOR1 RCOR3 RNF20 RPL23 RPL27 RPL7L1 RPS29 RPS6 RPS6KA1 SCAMP4 SCO1 SEC24C SEC61G SERPINF2 SHMT1 SLC2A1 SNAP29 SNX2
SNX27 SP100 SPAG9 SPINT1 SRRM1 SRRM2 SRSF8 STAMBP SURF4 SYNGR2 TBCE TERF2IP TF THOC2 THOC3 TIMM8A TMED2 TMPO TNIK TOMM22 TPP2 TRIM24 TTR TUBG1 UBE2C
UBLCP1 UGP2 USP48 VPS16 WDR43 WDR44 WDR6 XRCC1

Set: LFQ-LD-POD1-5
